Organism: Homo sapiens
Source: ChEA3 tissue library, all tissues
Content: genes co-expressed with the factor in samples of this tissue

Co-expressed genes (300):
ANTXR2, ZSWIM1, EHD1, MEF2D, DENND5A, ZMIZ1, NCS1, HIVEP2, PCDHGA6, DLG4, PLEKHM2, ZBTB18, DGKZ, PIP5K1C, SH3BP5L, ATXN7L3, KDM6B, SIRPA, TRAF1, ABR, PPP1R18, KCNAB2, PPP3R1, RNF19B, AGAP2,
AMPD3, ARHGEF2, NFKB1, VEGFC, ZC3H12A, TNIP1, ADGRB2, CAMTA2, IDS, IL1B, PHF24, RALGDS, NCDN, KRT19P2, GNAI2, MAPKAPK2, SLC12A5, PFKFB3, PPP1R9B, MYO9B, CHST1, SYN2, TMEM240, FOSL2, GNB1,
ACOD1, PSD, LCP2, PLAUR, RP3-384D21.2, PTGS2, FAM168A, FBRS, GAS7, CAMKK2, IL27, AK5, MAP1A, CAMK2A, UNC5A, VIM, CLEC20A, KCNJ9, CHRM1, GRIN1, PTK2B, CALM3, KCNJ4, CLIP2, IQSEC1,
DHX58, BCL3, GRK2, ZYX, SOCS3, TSPOAP1, MAN2B1, CD274, CYRIA, ARL8A, HPCA, CCK, CORO2B, IL1RN, TPPP, FBXL16, CHD5, BTN2A1, GDI1, TNFAIP2, TOLLIP, KCNH3, NRGN, ARHGEF11, SEPTIN5,
SLC17A7, PPP6R1, RAB35, REXO1, FMNL1, PIM3, RP11-12A2.1, NFKB2, SNAP25, CMPK2, PLEKHO1, PHYHIP, NRXN2, PACSIN1, PNMA8B, RTN4, SNPH, CHD3, OTUD7A, KCNS1, MAPK8IP3, CCRL2, CPNE6, ACAP3, SPTBN4,
NGEF, FAM163B, SLAMF7, TLE5, SATB1, DIRAS1, RIMS3, LILRB2, NLRP1, PDZD4, SERPINB8, SNAP91, GOLGA8N, ATP2B2, CSRNP1, TGFB1, TNF, DNM1, PPP1R12C, GRAMD1A, VAMP2, CIC, KCTD17, BRSK1, PCDHGC5,
CADM3, CBX7, MAP3K10, SHANK1, ZFYVE28, SYN1, BRSK2, IRAK2, ATP1A3, TCEAL6, KLF13, SUN2, AP5B1, SOD2, GABBR1, ASPNAT, C11orf68, NLGN2, CHMP4B, RAB44, OGFR, AC098824.6, TNFRSF1B, KCNQ2, CNTNAP1,
OASL, SBF1, PI4KA, TMEM151B, STX1B, SYNGR1, RELB, RBFOX1, GNAO1, STMN3, FOXD1, IL10RA, TICAM1, RPRML, FAIM2, OLFM1, FBXO41, DLGAP1, DKK3, PARVG, FAM131B, B3GAT1, ENC1, CLASRP, PANX2,
KIF5A, CYTH1, ADORA2A, KCNN4, SBNO2, STX11, CHN1, SYT1, SLC8A2, JPH3, SEPTIN3, CADM4, KIAA0513, SNCB, SNN, SYP, SYNGAP1, TBC1D3JP, RIPOR1, EPHB6, NPTXR, CPLX2, CACNG7, TMEM170B, STX1A,
TFE3, RP11-278C7.1, NIPAL4, MPRIP, ZMIZ2, ELF4, MAFG, SCAF1, ICAM1, MAP7D1, TIMP2, MPPED1, TRIM25, PCDHGA4, MECP2, ADD1, SLC6A17, GPR84, EREG, ATP2B3, SF1, KCNQ3, PRKAR1B, AQP9, HELZ2,
LYNX1, DUSP5, WBP2, CAMK2N1, SLC12A6, GMIP, VXN, CDKN1B, SLC25A28, LMTK3, GABRA1, KLF16, CHPF2, RIN3, STAT5A, JUND, CLEC11A, KCNMA1, GSK3A, RAPGEF1, TP53INP2, CPLX1, ZNF865, RAB3A, AKAP17A,
LRTM2, SIK3, VSNL1, BSN, GRINA, PHC2, ADAM11, BAHCC1, MAP1LC3A, STK40, CLIP3, FFAR3, GIT1, RUSC2, YWHAG, IL1A, HPCAL4, GNA15, LPAR1, MGRN1, PPP2R2C, IL10, YWHAH, MBOAT7, SCN1B

Transcription factor: PRDM8 (PR/SET domain 8)
